Set: 17389037-Tab4
Species: Homo sapiens
Database: Harmonizome dataset GeneSigDB Published Gene Signatures
Study: PMID:17389037
Link: http://genesigdb.org/genesigdb/signaturedetail.jsp?signatureId=17389037-Tab4
Set type: PubMedID
Association: gene-PubMedID associations by PubMedID of publication reporting gene signature
Measurement: association by data aggregation

Genes (29):
- AHCTF1 (AT-hook containing transcription factor 1)
- ASPN (asporin)
- B3GALNT1 (beta-1,3-N-acetylgalactosaminyltransferase 1 (Globoside blood group))
- BPIFB1 (BPI fold containing family B member 1)
- CDH1 (cadherin 1)
- CKS2 (CDC28 protein kinase regulatory subunit 2)
- CPB1 (carboxypeptidase B1)
- CRBN (cereblon)
- DTL (denticleless E3 ubiquitin protein ligase adapter)
- EPB41L3 (erythrocyte membrane protein band 4.1 like 3)
- GLCCI1 (glucocorticoid induced 1)
- H3C2 (H3 clustered histone 2)
- MAOB (monoamine oxidase B)
- MEX3C (mex-3 RNA binding family member C)
- MID1 (midline 1)
- MINPP1 (multiple inositol-polyphosphate phosphatase 1)
- MTFR2 (mitochondrial fission regulator 2)
- NEAT1 (nuclear paraspeckle assembly transcript 1)
- OSBPL10 (oxysterol binding protein like 10)
- RAB11FIP1 (RAB11 family interacting protein 1)
- S100P (S100 calcium binding protein P)
- SEC24A (SEC24 homolog A, COPII component)
- SLC1A2 (solute carrier family 1 member 2)
- STK4 (serine/threonine kinase 4)
- TTC14 (tetratricopeptide repeat domain 14)
- TTC3 (tetratricopeptide repeat domain 3)
- VTCN1 (V-set domain containing T cell activation inhibitor 1)
- WASIR2 (WASIR family lncRNA 2)
- ZBED8 (zinc finger BED-type containing 8)
